Organism: Candida parapsilosis CDC317
Source: Gene Ontology annotations
Aspect: biological process
Evidence codes: IEA electronic annotation

Genes annotated directly (1):
- CPAR2_406420 (fluoride transporter): acts upstream of or within, IEA

GO term: cellular detoxification of fluoride
Any process carried out at the cellular level that reduces or removes the toxicity of a fluoride. These may include chemical modification or transport of fluoride away from sensitive areas and to compartments or complexes whose purpose is sequestration of the toxic substance.
Identifier: GO:0140114
Parent terms: is a detoxification of inorganic compound; is a cellular detoxification; part of cellular response to fluoride
